Organism: Homo sapiens
Source: ChEA3 tissue library, prostate
Content: genes co-expressed with the factor in samples of this tissue

Co-expressed genes (300):
MDM4, ZNF708, RC3H1, ZNF33B, MPV17L, AGO3, ZNF493, KRABD5, BBIP1, UBN2, NHLRC2, ASH1L, ZNF891, PHC3, N4BP2L2, ELK4, SMAD2, MRTFB, ZFP14, NOTCH2NLA, SHPRH, ZNF280D, POU5F2, ZNF268, ZNF621,
BRWD1, CFAP70, CCDC186, ZNF667, ZNF37BP, PUS7L, MTR, POU2F1, USF3, KANSL1L, DNAL1, INSYN2A, ZNF37A, ZNF33A, RALGAPA1, ZNF652, MBD5, ZNF141, TEX9, GK5, FBXL20, PFN1P2, ZNF780B, LCOR, ZNF233,
VPS13C, AC092881.1, PLEKHA5, ZNF431, TUT4, INTS6, ZNF470, TNRC6B, TOR1AIP2, EXOSC6, SENP7, ATM, ACADSB, TVP23C, MYSM1, TET2, DNAH14, MED28, SLC35A3, PCBD2, SFT2D2, DPY19L3, SBF2, RABGAP1L, ZNF124,
NKTR, KIAA0825, SPG11, SCAI, CATSPER2, BMS1P1, ZNF382, ESRRG, RP11-226E21.4, ZNF780A, ZNF587, PBX1, ZNF562, ARL17B, RP11-124L9.2, ZNF483, ODF2L, ZNF587B, ZBTB25, RP11-1023L17.1, LRRN3, SECISBP2L, B4GALNT2, NEDD4, TAS2R30,
PGBD2, GOLGB1, ZNF264, CCDC125, SLC25A16, TCTN1, TET1, LPP, HOOK3, ANGEL2, MON2, LRP2BP, LHFPL5, GDAP2, TIGD1, HLA-DQA1, SMG1, DCAF16, GPATCH2L, PIAS2, AL136097.1, ZSCAN30, C12orf76, ZKSCAN1, ATAD2B,
ERVW-1, GOLGA2P5, DDHD1, NXNL2, NBPF9, INO80D, CARF, NOPCHAP1, GABPB2, SPATA6L, ZNF283, ZNF529, DYNAP, AKR1B15, RPAP2, FAM227A, SCAF11, AMN1, ICA1L, EPC1, ZNF790, RP11-455G16.1, MGA, DIP2C-AS1, ZNF417,
ZNF320, ASPA, DDI2, REV3L, ATXN3, RAB3B, KMT2C, OLA1P3, LATS1, FRA10AC1, ZNF519, FAM186A, GCC2, ZBED6, MYO9A, LRP6, DRC8, NFIA, ZNF26, CTD-2554C21.2, RAB3IP, HYKK, CEP43, FAM241A, TTC3,
TBC1D12, CCDC7, ZNF445, ZDHHC15, ZNF354B, B3GALT2, TRDMT1, ZNF507, ZDHHC21, CACNB2, RP11-142C4.5, TPH2, ZNF814, MAPKAPK5, BLTP1, ARID1B, ZNF506, ABCA6, PDE3B, ZNF850, LONP2, ARHGAP12, FAM111A, FAM47E, HYCC2,
ZNF43, RP11-646I6.3, ABCA5, CLASP2, SLFN12L, PCDHGA8, NPAP1, PDE6A, ZNF528, ZNF793, CCDC144CP, ZNF91, ACSM2A, RP11-9J18.1, CYB5R5, DNAJC24, ZNF546, GSG1, ZNF721, ATG2B, EFCAB6, AF111168.1, SMG1P1, THAP6, ZBTB44,
LONRF2, ZNF429, ZNF568, ARIH1, USP33, ETFBKMT, KATNAL2, PYGO1, RNF169, DMAC2L, RORA, LRRC37A3, DPH6, CTD-2245F17.3, NPIPB4, AC109486.1, ATF7IP, KCTD18, RP11-453N18.1, IGFL4, CFLAR, ADH4, POC1B, AL023806.1, ABI2,
CSPG4P12, ANKLE1, THUMPD1, FSIP2, ZNF85, STK33, GPALPP1, TBCK, CLN5, MLH3, MIPOL1, ALG11, WDPCP, SLC60A2, ABCA9, CFL1P1, TMC2, BRAF, VPS13D, AC004813.1, PSMD10P1, AP3B2, AVL9, CNKSR3, LPAL2,
ZNF606, FARP1, NPHP3, ZNF426, ACSM2B, FAM221A, RP11-437B10.1, ARHGAP15, RP11-274B21.1, PARP8, SLC14A2, ADGRV1, ANKRD44, ZNF660, AL596220.1, TSSC2, FGD4, TRIM44, FGF13, GPR155, POGZ, RP11-10O17.1, ZNF670-ZNF695, USP6NL, CCDC30

Transcription factor: ZBTB37 (zinc finger and BTB domain containing 37)
